enflurane
Homo sapiens, DrugCentral

Targets (6):
- GLRA1 (glycine receptor alpha 1): positive modulator; mechanism of action; ion channel
- KCNK10 (potassium two pore domain channel subfamily K member 10): opener; mechanism of action; ion channel
- KCNK18 (potassium two pore domain channel subfamily K member 18): opener; mechanism of action; ion channel
- KCNK2 (potassium two pore domain channel subfamily K member 2): opener; mechanism of action; ion channel
- KCNK3 (potassium two pore domain channel subfamily K member 3): opener; mechanism of action; ion channel
- KCNK9 (potassium two pore domain channel subfamily K member 9): opener; mechanism of action; ion channel
